layer 5 of OCx
Mus musculus, Enrichr library Allen Brain Atlas

Set type: genes expressed above or below the brain average in a brain structure
Resource: http://www.brain-map.org/

Up-regulated or higher (301):
Ccn1, Zbtb45, Lingo1, Abtb1, Frmd6, Olfm1, Clk3, Sumo2, Rab6b, Cdkn1a, Gale, Bsn, Lsm6, Ppm1l, Asap1, Dio2, Insm2, Adamts9, Pomgnt1, Dlg1, Khdrbs2, Crebbp, Ifitm5, Cd2bp2, Slc6a16,
Csrnp3, Dnajc6, Mylk3, Atrip, Ywhab, Kdm1a, Atp1a1, Rsad1, Ang, Spire1, Hmgcr, Ptpn14, Pak5, KIAA1244, Sun1, Dvl2, Taf9, C17ORF59, Bhlhe40, Tmem44, Ldb2, Pigh, Slc4a10, Cryzl1, Apbb1,
Rxrg, Ddx50, C9ORF16, Dnai2, Ccdc92, Ash1l, KIAA1462, Jsrp1, Rell1, C17ORF53, Fam117b, Slc35b3, Nr4a3, Tbc1d30, Clstn3, Kcnb1, R3hdm2, Lims2, Atrx, Bmal1, Sgsm1, Fosb, Vps13a, Dlgap1, Meis3,
Pim3, Psd3, Osbpl3, ZNF175, Lratd2, Abraxas1, Tanc2, Dennd5b, Trim32, Faf2, Sox17, Ephb6, Gnl1, Nudt17, Blnk, Stk35, Fadd, Gnb1l, Pcdha10, Myo5a, Psmf1, Cntn3, Prag1, Sytl2, Nr4a1,
Hdlbp, Top2b, Tg, Mall, Brsk1, Pfkm, Hoxa5, Camp, Capn13, Zbtb16, Arfip2, Stx1b, Adrb1, Aurka, Nat2, Ebi3, Ubtd2, Rab11fip4, Bcas2, Hoxb4, Nudt16l1, Mapk10, Pex11a, Slc28a1, Mical3,
Gnl2, Hrh1, Scn1b, Septin9, Ing2, Med14, Or13a1, Cds1, Fgf1, Egr1, Rhbdl3, Rock2, Chrm3, Irs2, Sfxn3, Cdc42ep3, Lamc2, Dusp3, Nptx2, Mtpn, Fgf6, Ulk3, Slc60a1, Nudt4, Pop4,
C15ORF39, Cpne8, Rmnd5a, Flrt1, Bmf, Gca, Glt8d2, Sort1, Cdh12, Hoxc12, Ppp1r3b, Atxn1, Lpcat4, Ppid, Elovl2, Gpi1, Myl4, Cacnb4, Mast3, Fos, Arnt, KIAA1107, Fbxl12, Gsc2, Il17ra,
Actg2, Pcdha12, Cux2, Ntrk2, Dpp10, Shisa5, Nfix, Arhgap32, Pitx3, Fgf9, Lasp1, Snw1, Gipc1, Hddc3, Dctn6, Ticam2, Hrh2, Ppme1, Safb, Dvl1, Wipf2, Cyfip2, Dtwd1, Osbpl10, Pcsk1,
Acvr1b, Cd34, Mical2, Raph1, Dhh, Midn, Slc14a2, Smyd5, LOC100129924, Tpt1, Nr3c1, Fbxo41, Sox18, Kcnq5, Nherf4, Syt13, Sulf2, Setd1a, Ier5, Akap7, Dkk3, Nop53, Ptbp1, Ly6e, Schip1,
Egr2, Wnt9a, Prap1, Fhip1b, Ntm, Pdlim1, KIAA1549L, Syngr1, Tnrc18, Purb, Smpd1, Tmem11, Cdipt, Mybl1, Klf9, Pamr1, Ptpn23, Zfp281, C17ORF75, Snx14, Afap1l1, Hkdc1, Erg, Cxadr, Zfp655,
Dach2, Igsf9b, Rp9, Kcnh5, Rorb, Rnf24, Per1, Ptn, Trib1, Pou5f2, Strbp, Tmed9, Cdkl5, Trak2, Ralbp1, Mef2d, Rab5b, Oxct1, Spag5, Tatdn2, Iqsec1, Ap4s1, Fgf8, Dusp6, Nectin3,
Pcdha11, Xab2, Bpifb2, Pknox2, Tnfrsf11a, Satb1, Tlcd3b, CLEC18B, Unc13a, Hdhd5, Grm3, Atp8b2, Arc, Wnt10a, Npnt, Satb2, Net1, Gpd2, Adnp2, Chmp4c, Efhd2, Maff, Popdc2, Stx1a, Fgf5,
Fem1b

Down-regulated or lower (300):
Cmtm8 Dctd Polr3e Elovl5 Gtf2h2 Dtna Pdgfrl Gpn3 Atg4a Tcta H1f8 Kif12 Palb2 Cachd1 Pigv CYP2J2 Rfk Fcgrt Polr2b Uso1 Ddc Col9a1 Als2 Dpysl3 C20ORF96
Snx20 Slc6a13 Zbtb20 Ankrd2 Slc25a24 Acaa2 Mip Vit Lrig1 Fign Atf3 Gfap Oprm1 Rps13 Txnip Ahsg Catsper3 Rpp21 Parva Cyp1b1 Serping1 Hopx Tmprss6 Tppp3 Gkap1
C16ORF13 Ampd3 Abcd4 Arhgap24 Plch1 Nrg4 Dlk1 Mettl21a Idh2 Gpr171 Hand1 Pofut2 Cideb Rsu1 Slc38a1 Il13ra1 Fzd8 Kctd9 Me1 Gpc4 Htr1b Fgfr1 Vat1 Irf1 Avil
Ret Tnk1 Gpld1 Axin1 Grb10 Adh7 Or4c3 Osgin1 Sdc2 Abhd4 Gltp Lhfpl3 Cmtm5 En1 Dbi Cd302 Sgcd Nts Itih3 Ms4a13 Tmub1 Calb2 Glp1r Tmc4 Lrch1
Baiap3 Slc6a9 Snx22 Srpra Slc33a1 Abhd3 Pbx3 Plcb3 Inpp4b Rnpc3 Abcg2 SERPINB1 Dcbld1 Ostc Mpnd S100b Glo1 Spag1 Tfpi Slc41a3 Dnase2a Tmx1 Vim Panx3 Sema3d
Bcl2l12 Slc6a11 Necab2 Capza1 Ankfn1 ADH1C Amy2b Mdc1 Aldh1l2 Lgals8 Arhgap22 Enox2 Tgfbr2 Ift52 Tacr3 Capza3 Lrsam1 Rasgrp3 Ngb Elmo3 Tbxas1 C14ORF37 Jmjd8 Hdc Aqp4
Plbd1 Nit2 Col5a2 Cdh23 Ldlr Elof1 Jkamp Il17rb Ldhd Pcsk6 Fgl1 Kcnk13 Cdc42ep5 Tmem207 Dgka Krtcap2 Serpinh1 Ebf3 Aif1l C8ORF37 Phactr2 Maob Zfp618 Fah Amdhd2
Comtd1 Pcbp3 Lhx5 Tcn2 P4ha2 Kcnj13 Glra1 Isl1 Ccdc78 Peg10 Slc5a11 Col11a1 Cd300lg Galm Tmem106c Pigf Fnta Hspb8 Mylk Gba1 Slc6a4 Gal Ece2 Has1 Gjb1
Th Galr1 Pts Cyp2e1 Cln3 Dis3l Stk32a Exosc3 LOC730159 Rec8 Nuf2 Zng1 Tmem176a Cdh17 Esyt1 Slc16a4 Slc5a3 Mmp9 Igf2 Zfp423 Tmem205 Mvk Selenop Wdr55 Folr2
Fbxl4 N4bp2 Cdkal1 Cep120 Ndufaf1 Jam2 Pcolce2 Anln Mgarp Eno4 Upk1b Slc8a3 Crabp1 Sparc Igdcc4 Slc4a2 Glb1l3 Aldh16a1 Sdc4 Slc17a6 Tspan4 Aimp2 Eddm3b Apool Eps15l1
Entpd2 Nrp2 Flt1 Gsdme Apoc2 Prr5l Tbc1d4 Mmut Get1 Npc1 Gpr139 P2ry1 Akap8 Rnf128 Mepce Ublcp1 Med8 Pik3r4 Gcsh Ppcs Cacng5 Stab1 Gtf3c2 Spp1 Sgpp1 Art4
Hsd17b2 Samhd1 Hcn3 Tmprss11a Cd74 Pgm1 Gmds Cyp26a1 Tmem186 Ufsp1 Steap4 Scpep1 Gmps Hook3 Cpt1a Slc39a12 Raf1 Syt4 Tmprss12 Rftn1 Gfra1 Tanc1 Masp2 Gpr137
